Phenotype: Tongue spasticity
Species: Homo sapiens
Database: Human Phenotype Ontology gene annotations
Description: Spasticity (velocity-dependent increase in tonic stretch reflexes with increased muscle tone and hyperexcitable tendon reflexes) in the muscles of the tongue.
Identifier: HP:0025747
Parent terms: is a Movement abnormality of the tongue

Genes with this phenotype in their diseases (1):
- ALS2 (alsin Rho guanine nucleotide exchange factor ALS2): juvenile primary lateral sclerosis (OMIM:606353)
